Gene list: PMC7038167 F5
Species: Homo sapiens
Database: Enrichr library PFOCR Pathways 2023
Study: PMC7038167
Set type: genes read from a pathway figure of a published paper
Resource: https://pfocr.wikipathways.org/

Genes (19):
- BUB1 (BUB1 mitotic checkpoint serine/threonine kinase)
- BUB3 (BUB3 mitotic checkpoint protein)
- CDC20 (cell division cycle 20)
- CDC6 (cell division cycle 6)
- CDH1 (cadherin 1)
- CDK2 (cyclin dependent kinase 2)
- CDK7 (cyclin dependent kinase 7)
- DBF4 (DBF4-CDC7 kinase regulatory subunit)
- E2F1 (E2F transcription factor 1)
- E2F4 (E2F transcription factor 4)
- MAK (male germ cell associated kinase)
- MDM2 (MDM2 proto-oncogene)
- MYT1 (myelin transcription factor 1)
- ORC2 (origin recognition complex subunit 2)
- ORC3 (origin recognition complex subunit 3)
- PCNA (proliferating cell nuclear antigen)
- RAD21 (RAD21 cohesin complex component)
- SKP2 (S-phase kinase associated protein 2)
- SMAD4 (SMAD family member 4)
